positive regulation of Arp2/3 complex-mediated actin nucleation
Danio rerio, Gene Ontology annotations

Any process that activates or increases the frequency, rate or extent of Arp2/3 complex-mediated actin nucleation.

Identifier: GO:2000601
Synonyms: positive regulation of actin filament branch nucleation; positive regulation of branched actin filament nucleation
Parent terms: is a regulation of Arp2/3 complex-mediated actin nucleation; is a positive regulation of actin nucleation
Regulates: positively regulates Arp2/3 complex-mediated actin nucleation
Aspect: biological process
Evidence codes: IBA biological aspect of ancestor

Genes annotated directly: involved in, IBA (4):
- si:ch73-362m14.4 (si:ch73-362m14.4)
- wasf2 (WASP family member 2)
- wasf3a (WASP family member 3a)
- zgc:109889 (zgc:109889)
